Organism: Mus musculus
Source: UniBind robust binding sites (part 7 of 7)
Method: ChIP-seq peaks with a well-placed motif match, within 1000 bases of a transcription start site; from most of the collection's experiments

Genes with a site, most supported first, continued:
3300005D01Rik, Gm26595, Tmem181a, ENSMUSG00000096780, Gm49632, Prr18, Prkn, Pacrg, ENSMUSG00000099797, Gm37402, Plg, Gm49898, Smok2a, ENSMUSG00000093998, Gm36684, Gm19283, Gm49121, Gm34567, 4930474M22Rik, Gm23352, Phf10, Gm6686, ENSMUSG00000116804, Has1, ENSMUSG00000071273,
Gm5092, Zfp53, Zfp948, ENSMUSG00000049202, ENSMUSG00000117049, Zfp945, Mmp25, Flywch1, Gm16275, Gm49911, Prss22, ENSMUSG00000085185, Ntn3, Abca17, Eci1, Tsc2, Nthl1, Tsr3, Gnptg, Gm50085, ENSMUSG00000117437, 4930541O19Rik, Gm50312, Mslnl, Wdr24,
Mir3082, Prr35, D630044L22Rik, Pdia2, Gm50274, Gm17218, Mir3083, Gm10505, Scube3, Gm49874, ENSMUSG00000002250, ENSMUSG00000066170, ENSMUSG00000097714, Pnpla1, ENSMUSG00000087693, Rab44, Gm50054, Gm36199, Ccdc167, ENSMUSG00000117434, Dnah8, ENSMUSG00000118284, ENSMUSG00000117786, Gm15318, Tff1,
ENSMUSG00000088406, A530088E08Rik, ENSMUSG00000088703, Zfp811, Gm26693, Zfp563, Actl9, Pfdn6, Wdr46, Slc39a7, Rxrb, Gm20427, Gm50336, Gm50335, Tap1, Psmb9, H2-Aa, Notch4, Gm20462, Ager, Prrt1, Gm20547, Vwa7, Msh5, Clic1,
ENSMUSG00000096022, Ddah2, Lta, Atp6v1g2, Nfkbil1, H2-Q4, ENSMUSG00000079505, Vars2, Gm20442, ENSMUSG00000092366, Gm20447, ENSMUSG00000101932, Rpp21, Trim15, Rnf39, Polr1h, ENSMUSG00000099318, Mog, Gm49840, Tnfrsf21, ENSMUSG00000117011, Gm49872, 4930564C03Rik, Drc5, 1600014C23Rik,
Gm35692, Dlk2, Crip3, Gm5093, Ptk7, Mrpl2, Klc4, Gnmt, Pex39, Rpl7l1, Mrps10, Tomm6os, Foxp4, ENSMUSG00000084288, Trem1, Trem2, ENSMUSG00000088483, ENSMUSG00000105424, Mocs1, Gm20540, ENSMUSG00000118549, Rftn1, Satb1, ENSMUSG00000107684, Ckb-ps1,
ENSMUSG00000117006, ENSMUSG00000090704, Adgre4, ENSMUSG00000093740, Plin5, Plin3, Mir6977, Fut4-ps1, Acsbg3, Crb3, Gpr108, Trip10, Adgre1, Obox6-ps1, Gm49860, Gm24730, Gm17228, ENSMUSG00000093051, Gm49862, ENSMUSG00000080455, Txndc2, Gm49944, L3mbtl4, Gm41609, Gm9320,
Gm49909, Gm49916, Gm4707, Wdr43, ENSMUSG00000117637, Galnt14, Xdh, Gm24475, Srd5a2, Gm49883, Gm9316, Spast, ENSMUSG00000117187, Nlrc4, Ttc27, Fez2, Eif2ak2, ENSMUSG00000117047, Cyp1b1, Gm6552, ENSMUSG00000117518, Arhgef33, Gm10190, ENSMUSG00000117375, Rpsa-ps7,
Gm29052, ENSMUSG00000117509, Rpl21-ps7, ENSMUSG00000088193, Gm49967, Lrpprc, ENSMUSG00000117344, ENSMUSG00000087710, Epas1, Pigf, Cript, ENSMUSG00000117414, ENSMUSG00000117351, Ppp1r21, Nrxn1, ENSMUSG00000071033, ENSMUSG00000105477, Gm15404, Gm20939, Gm50089, Kif5b, ENSMUSG00000117519, Gm6291, Gm7497, Gm19052,
Gm15956, Ankrd29, Lama3, Gm5240, ENSMUSG00000117536, Gm53018, Trappc8, Asxl3, Gm22495, ENSMUSG00000086287, Gm18085, Gm7701, ENSMUSG00000114511, Celf4, Mir6361, Gm24432, ENSMUSG00000117727, Snora74a, Gm36989, Hars1, Hars2, Zmat2, Gm37446, Pcdhgb5, Pcdhga12,
Gm26672, Pcdhgc5, Fchsd1, ENSMUSG00000099111, ENSMUSG00000099157, Kctd16, Gm38337, ENSMUSG00000118002, ENSMUSG00000046487, ENSMUSG00000088804, Lvrn, Gm49973, Gm5095, Gm27026, 9330117O12Rik, Spmip10, Megf10, Gm19519, Adamts19, Arsi, Mir7220, Slc6a7, Gm26403, Ablim3, Gm22210,
Gm24848, ENSMUSG00000118017, Gm50119, Gm36092, ENSMUSG00000117891, Mc5r, 4930546C10Rik, Ccdc68, Me2, Rpl17, Gm23301, Snord58b, BC031181, Gm50313, St8sia5, ENSMUSG00000073532, Ark2c, F830208F22Rik, Siglec15, Slc14a1, ENSMUSG00000090451, 4931439C15Rik, Pard6g, Gm50195, Gm50211,
Sall3, Gm27239, Mir5112, Ptgr3, Gm50309, Gm50314, Gm38576, Gm7662, Gm6173, 1700030N03Rik, Gal, Gm23940, ENSMUSG00000117739, Cabp2, Coro1b, Mir6985, Gm54420, Slc29a2, LOC132660285, Rab1b, Catsper1, Sart1, ENSMUSG00000117959, Gm25432, Sipa1,
Mir6987, Kcnk7, Ltbp3, ENSMUSG00000098865, Tm7sf2, Mir6989, Slc22a12, Vegfb, Gm17227, Rtn3, Plaat5, Slc22a8, Slc22a6, Ints5, Tut1, Gm50321, Lrrc10b, 2210404E10Rik, ENSMUSG00000118027, Ms4a7, Or10v9, Or10q3, Gm22272, Or10w1, Gm50363,
C730002L08Rik, Trpm3, Gm22144, Gm50300, Pip5k1b, Gm17800, ENSMUSG00000117720, Kcnv2, Gm24782, ENSMUSG00000100075, Gm50373, 9130016M20Rik, Lipo3, ENSMUSG00000118513, Gm26902, Lipa, Gm50257, Ifit2, Ifit3b, Gm24006, ENSMUSG00000117990, Gm47773, Gm50112, Rpl10-ps6, Ide,
Gm23300, ENSMUSG00000114796, Aldh18a1, Gm27042, Gm16027, Blnk, Opalin, Golga7b, ENSMUSG00000076323, Cnnm1, Gm47936, Gm47938, ENSMUSG00000092871, Cpn1, Pkd2l1, Scd3, Gm50337, Wnt8b, Gm5246, Slf2, Tlx1, Fgf8, Gm6813, Ldb1, Pitx3,
Actr1a, ENSMUSG00000118127, Gm55328, Gm19557, Stn1, Gm26085, Gm50393, Zdhhc6, Vti1a, Nrap, Plekhs1, Gm32492, ENSMUSG00000067063, Pnliprp2, Eno4, Vax1, Sfxn4, Gm22005, Meig1, Bend7, Phyh, Ucma, Mcm10, ENSMUSG00000086430, Ccdc3,
Upf2, ENSMUSG00000062319, Taf3, ENSMUSG00000103570, Itih2, Sfmbt2, Gm13296, Il2ra, ENSMUSG00000080801, Gm37811, Nebl, Gm13330, Mir7655, ENSMUSG00000082943, Ptf1a, Ptf1aos, Gm24670, Gm13378, Gm24886, Gm13337, Spopl, Pax8, Gm27193, ENSMUSG00000065798, Uap1l1,
Entpd2, Mir3087, Lcn12, Mamdc4, Phpt1, Bmyc, Gm13538, Kcnt1, Mir6996, Gm13358, Fam163b, Sardhos, Sardh, AA645442, F730016J06Rik, Ppp1r26, Gbgt1, Gm13385, ENSMUSG00000089597, Slc27a4, Zdhhc12, Lrrc8a, ENSMUSG00000100747, ENSMUSG00000099041, Gm32316,
1700001O22Rik, Gm22516, Hmcn2, LOC139307843, ENSMUSG00000050592, Mir3154, Mir199b, ENSMUSG00000085397, Niban2, Gm13523, ENSMUSG00000085987, ENSMUSG00000086904, Fbxw2, Psmd5, Stom, Or1j8, Or5c1, Nr5a1, ENSMUSG00000082508, Gm16523, Kynu, Zeb2os, Orc4, Mbd5, ENSMUSG00000080937,
Lypd6, ENSMUSG00000083449, Rnd3, Rif1, Gm24549, Gm13559, ENSMUSG00000087181, ENSMUSG00000077464, Scn1a, ENSMUSG00000085386, Gm23328, ENSMUSG00000081257, Klhl41, ENSMUSG00000083007, Dlx1as, ENSMUSG00000064263, Gm13647, Gm26408, ENSMUSG00000088302, Sp3, Sp9, Atp5mc3, Hoxd10, Hoxd9, Gm28793,
Gm37243, Nfe2l2, E030042O20Rik, ENSMUSG00000086813, Gm13670, Fkbp7, ENSMUSG00000105724, Gm14460, ENSMUSG00000082046, Gm13673, Cerkl, ENSMUSG00000082494, Gm25420, Calcrl, Slc43a1, Ssrp1, Aplnr, ENSMUSG00000085135, Or4p18, Or4a69, Or4c3d, Psmc3, Zfp408, Gm13776, Creb3l1,
4631405J19Rik, Trp53i11, Mir7001, Accs, Alkbh3os1, ENSMUSG00000075020, ENSMUSG00000081476, ENSMUSG00000106196, Lrrc4c, Gm10800, Iftap, Rag1, Slc1a2, Elf5, Cd59b, Gm22501, Platr14, Cstf3, Wt1, Wt1os, Mpped2, Gm45346, Gm13936, Nop10, Chrm5,
3110099E03Rik, Gm25514, Spred1, Fam98b, Knstrn, Rpusd2, Oip5os1, Gm25857, Ltk, Snap23, Gm14978, Sqor, Slc24a5, ENSMUSG00000087056, Dut, Cops2, Astl, Zc3h8, Gm14029, ENSMUSG00000087528, Ebf4, Mir6973b, Cenpb, Spef1, Cdc25b,
ENSMUSG00000082044, 5330413P13Rik, Gm22245, Crls1, Gm14104, Fermt1, ENSMUSG00000074763, Kif16b, Pcsk2, Pcsk2os1, Rps13-ps6, Banf2, Gm11759, Gm14092, Nkx2-4, Nkx2-2, Nxt1, Zfp937, ENSMUSG00000082740, Sdcbp2, 4930556L07Rik, Tcf15, 6820408C15Rik, Defb28, Defb29,
ENSMUSG00000084935, ENSMUSG00000089684, Cox4i2, ENSMUSG00000089898, Xkr7, Pofut1, Plagl2, Dnmt3c, Efcab8, Bpifb2, Snta1, Actl10, Gm14216, ENSMUSG00000080237, Gm17581, Fer1l4, Gm14225, Tgif2, 5730471H19Rik, Rab5if, 5430405H02Rik, Sla2, Platr27, Vstm2l, 2010009K17Rik,
Gm20412, Gm25187, Gm24379, Slc32a1, Gm14204, Gm14205, Sack1d, Dhx35, Mafb, Gm14221, Top1, Gm16751, Gm25561, ENSMUSG00000082514, Ift52, Gm25881, Stk4, Rbpjl, Wfdc6a, Gm24473, Wfdc10, Wfdc9, Wfdc13, Snx21, Gm25569,
Slc2a10, ENSMUSG00000092796, Gm11467, Gm14267, Prex1, ENSMUSG00000083661, ENSMUSG00000092849, Mir7004, Sall4, Gm14261, Gm14260, Gm14258, Tshz2, Cyp24a1, Dok5, Gm14266, Tfap2c, ENSMUSG00000086114, Ankrd60, Rab22a, Ppp4r1l-ps, Gm18917, Npepl1, Edn3, Gm14403,
Sycp2, Mir7005, Ntsr1, Nkain4, Gm14341, Col20a1, Kcnq2, Fndc11, Gm29797, Sox18, ENSMUSG00000098982, ENSMUSG00000098307, 2700069I18Rik, Gm18822, 4930539M17Rik, C030034L19Rik, ENSMUSG00000088004, Gm38335, Myef2l, Zfand1, Snx16, Ca3, Gm25152, Ndufb5, Mrpl47,
ENSMUSG00000106584, Qrfpr, Anxa5, 1810062G17Rik, Mir7009, Bbs7, Trpc3, Gm43414, Mfsd8, Abhd18, Gm2011, 6430590A07Rik, ENSMUSG00000106000, Gm29230, Ndufc1, Gm37526, ENSMUSG00000102510, Gm37007, Frem2, Postn, ENSMUSG00000104831, ENSMUSG00000069011, Mab21l1, Commd2, P2ry13,
Gm38326, P2ry1, ENSMUSG00000102564, Plch1, Vmn2r4, A330015K06Rik, ENSMUSG00000090120, Veph1, Mfsd1, Il12a, Ift80, Smc4, Gm37558, Ppm1l, Gm37193, Gria2, ENSMUSG00000103419, ENSMUSG00000102710, Gm22531, ENSMUSG00000102595, Gm10710, Sfrp2, Tmem154, Snord73b, Gm37025,
Gm37207, Fcrl2, Ntrk1, Hdgf, Crabp2, Gm19439, Paqr6, ENSMUSG00000096792, Mir1905, ENSMUSG00000093390, Rit1, ENSMUSG00000104333, 1500004A13Rik, Gm24403, Pklr, Efna3, Gm23723, Gm43712, Slc39a1, Ilf2, S100a8, Lce1j, Rorc, Gm38411, Gm43773,
Pi4kb, Pip5k1a, Sema6c, Cers2, ENSMUSG00000093424, Golph3l, Gm42671, BC028528, Ca14, H2ac19, Gm20632, ENSMUSG00000106587, ENSMUSG00000098392, Txnip, Ankrd34a, Rpl21-ps11, Gm42782, Cd160, Chd1l, Gm43075, Fmo5, Gm12440, Gm18982, Tbx15, Gdap2,
Wdr3, Cd101, Ptgfrn, Gm43467, Gm42938, Gm43134, ENSMUSG00000104685, Gm42677, Gm25199, Olfml3, Gm10964, ENSMUSG00000088016, ENSMUSG00000104768, Gm43585, Tafa3, Ppm1j, Rhoc, 4930564D02Rik, Inka2, Rap1a, ENSMUSG00000104835, Gm53046, Cimap3, ENSMUSG00000106093, Gm38244,
ENSMUSG00000105944, Gm12489, Celsr2, Gm23336, Elapor1, Henmt1, ENSMUSG00000051638, Amy1, Gm26544, Frrs1, Plppr4, Plppr5, Gm42664, Cnn3, Slc44a3, A530020G20Rik, A730020M07Rik, Gm43608, Gm42593, Pde5a, Gm43286, Arsj, Gm43010, ENSMUSG00000086679, Gm42587,
Enpep, Gm36520, Gm23196, Tet2, Gm42567, Mir1895, ENSMUSG00000097911, ENSMUSG00000097031, Cisd2, Slc39a8, Ddit4l, Pdha2, ENSMUSG00000106057, ENSMUSG00000064960, Clca4b, Clca2, ENSMUSG00000105146, Dnai3, 4930503B20Rik, ENSMUSG00000105529, ENSMUSG00000105035, ENSMUSG00000105698, Fubp1, AI115009, Gm40182,
ENSMUSG00000090114, Cryz, Tyw3, Gm38139, Negr1, ENSMUSG00000085084, Tmem68, Tgs1, ENSMUSG00000088790, Rps20, Gm24125, Uba52rt, Gm11803, ENSMUSG00000083023, Chd7, Gdf6, Gm11827, Gm11839, Gm11838, Necab1, Gm11864, Gm11860, Wwp1, ENSMUSG00000086071, Nkain3,
Faxc, Pou3f2, Gm11892, ENSMUSG00000099150, Klhl32, Gm11916, Srsf12, Gm24341, Spaca1, Cfap206, Zfp292, Gm25581, Gm12384, Topors, 4933428C19Rik, ENSMUSG00000082008, ENSMUSG00000094959, ENSMUSG00000095871, Mir5123, Spink4, ENSMUSG00000087730, Cntfr, Gm23709, Cimip2b, ENSMUSG00000085351,
Fam221b, Tmem8b, Or13j1, Hrct1, Gm24376, Gm12678, Trmt10b, Dcaf10, Gm12411, Ccdc180, ENSMUSG00000087383, Nans, Trim14, Gm16731, Mir1958, Gm23746, Baat, Grin3a, Gm25485, ENSMUSG00000061619, Or13d1, Lexis1, 4930522O17Rik, Mexis, ENSMUSG00000086267,
ENSMUSG00000084970, Tal2, Rps15a-ps8, Gm12477, Gm22150, Ptpn3, ENSMUSG00000089286, Gm12578, Or2k2, Gm12596, Susd1, Inip, Rnf183, Wdr31, Hdhd3, ENSMUSG00000085223, ENSMUSG00000086139, Orm2, Gm24234, 8030451A03Rik, Gm23950, ENSMUSG00000081941, Gm11224, Gm11228, ENSMUSG00000087540,
Gm11266, Cer1, Adamtsl1, ENSMUSG00000093065, ENSMUSG00000078480, Wincr1, Mtap, Larp7-ps, Tek, ENSMUSG00000052767, Gm12708, ENSMUSG00000085710, I0C0044D17Rik, Gm12684, ENSMUSG00000092763, Gm12801, Tmem61, Gm12744, Ssbp3, Cdcp2, ENSMUSG00000087195, Czib, Slc1a7, Echdc2, 8030443G20Rik,
Eps15, Trabd2b, ENSMUSG00000028700, Gm12951, ENSMUSG00000082592, Hpdl, ENSMUSG00000086890, Best4-ps, ENSMUSG00000087228, Dmap1, B4galt2, Gm12841, 9530034E10Rik, Tmem125, Or13p10, Or10ak13, Or10ak16, Or10ak8, ENSMUSG00000086683, Rimkla, Foxo6, Mir30c-1, Rims3, Smap2, ENSMUSG00000088314,
Gm12890, ENSMUSG00000083679, Mycl, Ppie, Hpcal4, Gm12922, Akirin1, Rhbdl2, ENSMUSG00000054304, ENSMUSG00000084757, Mir697, Mnmip1, Col8a2, Ago1, Tfap2e, Gjb3, Gjb4, ENSMUSG00000087575, Zbtb8a, Gm12979, Ptp4a2, Tinagl1, Fabp3, ENSMUSG00000073752, ENSMUSG00000093793,
Sdc3, Epb41, ENSMUSG00000084869, Oprd1, Snora73b, Gm24762, Ppp1r8, ENSMUSG00000087911, Gpatch3, Sfn, Crybg2, Zfp593, Trim63, Pithd1, C1qc, C1qa, Gm23834, 1700037C06Rik, Gm13001, ENSMUSG00000085833, Htr6, ENSMUSG00000094359, Mir7020, Gm13026, Padi1,
4930515B02Rik, Padi2, Szrd1, Pdpn, Gm25938, Vps13d, Tnfrsf1b, 2510039O18Rik, Mir7022, Casz1, Pgd, Gm13071, Tmem201, Spsb1, Slc45a1, Hes2, Lrrc47, Prdm16, Tnfrsf14, Ski, 9430015G10Rik, ENSMUSG00000096042, ENSMUSG00000106658, ENSMUSG00000106588, Fam237b,
Abcb1a, Gm42686, Dmtf1, Elapor2, Gm15734, Gm42676, Gm42675, Sema3e, Speer4e2, Gm42451, Cacna2d1, Gm21009, ENSMUSG00000105036, Gm16113, Gm25459, Gm15421, A930003O13Rik, Lhfpl3, Kmt2e, ENSMUSG00000086697, Gm55896, Gm26648, Crygn, Gm18343, Cct8l1,
Gm43143, ENSMUSG00000105422, ENSMUSG00000105375, Htr5a, Gm4865, En2, Gm43610, ENSMUSG00000105032, Gm43386, Cib4, Gm9899, Tmem214, Tcf23, Slc30a3, Gm9924, Trim54, Slc4a1ap, Supt7l, Gm43809, Gm43811, Gm17130, Gm2420, Gm24003, Slc5a1, ENSMUSG00000081618,
Nkx1-1, Letm1, Gm43458, Rnf4, Gm42867, Msantd1, 4930478P22Rik, ENSMUSG00000103608, Htra3, Gm15650, Psapl1, Jakmip1, ENSMUSG00000107307, Gm20052, Gm25377, Nkx3-2, Gm43181, Prom1, ENSMUSG00000072962, D5Ertd615e, Fam184b, 9630001P10Rik, ENSMUSG00000105459, ENSMUSG00000105054, 5033403H07Rik,
Sel1l3, Gm15820, Gm8115, Gm42635, Gm42640, Gm43837, ENSMUSG00000089337, Gm43794, Shisa3, ENSMUSG00000106947, ENSMUSG00000087250, ENSMUSG00000106735, Gm18593, Gsx2, ENSMUSG00000106900, Gm19583, Kit, ENSMUSG00000088783, Srp72, ENSMUSG00000107232, Gm42761, Cenpc1, Mob1b, Slc4a4, Gm6366,
Cox18, Gm43090, ENSMUSG00000088075, Btc, ENSMUSG00000088777, 2010109A12Rik, Ccni, Mrpl1, Paqr3, ENSMUSG00000045238, Bmp3, Gm35394, ENSMUSG00000087786, Plac8, Gm42932, Abcg3, Gbp9, Gm43302, Gbp6, Gm42915, Gm32973, Gm43423, ENSMUSG00000089628, Atp5me, ENSMUSG00000118523,
ENSMUSG00000081865, ENSMUSG00000095178, ENSMUSG00000099130, Cryba4, Crybb1, Gm43758, Gm43247, Gm42161, Lhfpl7, Sgsm1, ENSMUSG00000104705, Tmem119, ENSMUSG00000086302, Oasl2, Rpl37rt, Cabp1, Cox6a1, ENSMUSG00000107288, Gm14507, Gm42853, ENSMUSG00000107237, Suds3, ENSMUSG00000086047, Gm43637, Gm9754,
Gm26411, Spring1, Rnft2, Gm43052, ENSMUSG00000084548, Tbx3os1, ENSMUSG00000107063, Gm10390, ENSMUSG00000080412, Lhx5, Lhx5as1, Oas3, Gm43069, Gm42917, ENSMUSG00000104872, LOC118568726, Ccdc63, Ppp1cc, Gm15846, Morn3, Gm42907, ENSMUSG00000089389, Vps33a, Hcar1, Rflna,
Gm42839, Tmem132b, Tmem132c, Glt1d1, Gm42871, ENSMUSG00000104681, A330070K13Rik, ENSMUSG00000106800, Castor2, Gm15627, ENSMUSG00000084729, Mir3965, Cldn4, Nsun5, Dtx2, Vgf, Zan, Epo, Zcwpw1, Mir25, Mir106b, Mir93, Pvrig, Foxl3, Prkar1b,
Chlsn, Uncx, Gm16122, Chst12, Grifin, Lfng, Gm43703, ENSMUSG00000084934, Tnrc18, Gm43378, ENSMUSG00000090981, Zfp853, Zdhhc4, ENSMUSG00000089889, Rac1, Lmtk2, ENSMUSG00000098039, Nptx2, Gm50458, Pdap1, Bud31, Ptcd1, Cpsf4, Zscan25, Gpr12,
Gm24556, Mir7k, Cdx2, ENSMUSG00000107037, ENSMUSG00000084513, Katnal1, Gm42788, Gm43152, ENSMUSG00000107164, Gm43450, Gm52977, Gm43298, Rfc3, Gm18222, Vps50, Tfpi2, Pon3, Slc25a13, Gm20619, ENSMUSG00000088118, Gm18421, Gm32222, Gpr85, Gm29591, Capza2,
ENSMUSG00000099244, Gm13899, Wnt2, ENSMUSG00000093271, ENSMUSG00000106871, Fezf1, Ndufa5, Asb15, Tmem229a, Gm26310, Pax4, Gm37321, Lrrc4, Mir129-1, Rbm28, Gm26021, ENSMUSG00000065343, Mir182, Mir96, Mir183, Tmem209, Ssmem1, Cep41, Gm14528, Klf14,
ENSMUSG00000086922, Gm43154, ENSMUSG00000087356, Akr1b8, Gm13857, ENSMUSG00000060411, Gm14547, Agbl3, Tmem140, Stra8, Nup205, ENSMUSG00000107035, Ift56, Tbxas1, Rab19, Or9a7, Or9a4, Trbv2, Trbv12-1, Trbv17, Trbv20, Tmem139, Or2r11, Or2r3, Or2r2,
Tcaf2, Nobox, Cntnap2, Gm43886, Rny1, Sspo, Gimap9, Gm7932, Malsu1, Stk31, ENSMUSG00000085412, Hoxa1, Hotairm1, ENSMUSG00000098537, Gm15050, 5730596B20Rik, ENSMUSG00000099248, ENSMUSG00000099270, Gm15054, Gm44028, ENSMUSG00000089209, Prr15, Ggct, Itprid1, ENSMUSG00000096087,
Gm22493, Vmn1r6, Vmn1r23, Vmn1r-ps20, Vmn1r30, ENSMUSG00000096371, Gm19131, Hpgds, Gm44061, Vmn1r33, Gm25260, Eif2ak3, Thnsl2, Smyd1, Gm44770, Gm26628, ENSMUSG00000093964, ENSMUSG00000107467, ENSMUSG00000106544, Gm32223, Gcfc2, Aup1, Htra2, Pcgf1, Mrpl53,
ENSMUSG00000087578, Ino80b, Slc4a5, Mir6374, ENSMUSG00000098591, Nagk, Gm15475, Gm10445, Gm43957, Gm5878, Spr, Gm22893, Gm44023, Gm7542, Figla, Gm18862, C87436, Pcbp1, Gm44152, Gm44418, ENSMUSG00000108227, Gm44170, Gm44005, Gm43999, Gm44178,
Gm44207, Gm45901, ENSMUSG00000099662, Nup210, Gm44002, Gm45216, Slc6a6, ENSMUSG00000087317, Gm17797, A730049H05Rik, Gm22312, Gm7812, ENSMUSG00000092767, Nup50l, Gm25852, Gm23703, Mdfic2, Gm43941, Gm43953, Cntn4, Gm15631, ENSMUSG00000094963, Mir7661, Arl8b, Ogg1,
Gm15492, Gm44280, Cidec, Gm43928, Creld1, Gm44232, ENSMUSG00000097671, Ghrl, Gm44331, Syn2, ENSMUSG00000097486, Timp4, Tmem40, ENSMUSG00000108204, Efcab12, Marchf8, Gm44957, Gm23527, Or13a1, Gm18485, Zfp422, Gm44154, Gm43926, Cxcl12, ENSMUSG00000093105,
Mir7044, Gm23908, ENSMUSG00000107933, Cacna2d4, Ccdc77, ENSMUSG00000093409, Slc6a13, Gm43945, A2m, 1700063H04Rik, Aicda, Gm16557, Gm10420, Clec4a1, Gm23554, ENSMUSG00000107552, Gnb3, Pianp, Kcna5, Gm26673, Ndufa9, Fgf23, Gm43126, Gm44056, 9330102E08Rik,
ENSMUSG00000107896, ENSMUSG00000030363, Clec2h, Gm44067, Clec2d, Styk1, Gm34149, ENSMUSG00000107565, Gm43968, Gm44238, Apold1, Ddx47, Gm44069, Erp27, ENSMUSG00000107567, ENSMUSG00000107679, Pik3c2g, Gm43925, Kcnj8, Cmas, ENSMUSG00000107839, Gm23272, 4930579D09Rik, Sox5, ENSMUSG00000083962,
Lmntd1, Gm43931, ENSMUSG00000085414, Pthlh, ENSMUSG00000086019, Tmtc1, Gm44115, Etfbkmt, Ttyh1, Ncr1, Rdh13, Eps8l1, Tmem86b, Kmt5c, Isoc2b, Nat14, Or2bd2, Gm44697, ENSMUSG00000110243, ENSMUSG00000109830, Lig1, Zswim9, Ehd2, Zfp541, Gm45409,
C5ar1, Gm45510, Npas1, Gm5586, Gm44561, ENSMUSG00000074355, Sympk, Foxa3, Fbxo46, ENSMUSG00000089636, Rtn2, Fosb, Polr1g, Ercc2, Apoe, Gm16174, Zfp108, Irgc, Irgq, Gm53033, Cd177, Arhgef1, Zfp526, Erf, Tmem145,
ENSMUSG00000108503, Axl, Coq8b, Shkbp1, Timm50, Plekhg2, Gm44710, Lrfn1, Gm44702, Actn4, Map4k1, Eif3k, Sipa1l3, Mir1964, Gm44872, Gm26810, Hcst, Aplp1, Lin37, Haus5, Gm21982, Tmem147, Tmem147os, Gapdhs, Ffar2,
Gm29439, Mir7050, Gm5731, Gm28794, Pdcd2l, Gm44837, Tdrd12, Tshz3, Ccne1, AW146154, Gm20449, Siglecf, Siglecg, Etfb, Etfbl, Gm44816, Gm44818, Ctu1, Klk8, 2310002F09Rik, Klk1b11, Gm45135, Klk1b27, Gm18307, Myh14,
Ptov1, ENSMUSG00000109198, Tsks, ENSMUSG00000109111, Rcn3, Gm45669, Kash5, Slc6a16, Mtag2, Gm45619, Kcna7, ENSMUSG00000076036, Ntn5, Fut2b, Dbp, Sack1e, Lmtk3, Grin2d, Emp3, Kcnc1, Gm45628, Spty2d1, Gm32031, Mrgpra9, Gm19187,
Gm45157, Gm26097, Mir211, Snrpa1, ENSMUSG00000087834, ENSMUSG00000109039, Gm39027, ENSMUSG00000109453, Gm44886, Arrdc4, Gm44532, ENSMUSG00000109532, 4930429H19Rik, Gm44552, ENSMUSG00000087896, Gm44815, Abhd2, ENSMUSG00000108387, Plin1, Mesp1, Vps33b, Man2a2, Gm44967, ENSMUSG00000109401, 2900076A07Rik,
Fsd2, Tm6sf1, Gm45014, ENSMUSG00000030636, ENSMUSG00000097016, ENSMUSG00000092429, Nox4, Gm25345, Gm44996, Hikeshi, Gm44860, Gm8309, Gm15414, Gm44507, Gucy2d, Wnt11, Dgat2, Mogat2, Gm26705, Rps3, Snord15a, Tpbgl, ENSMUSG00000097974, Gm18959, Chrdl2,
P4ha3, ENSMUSG00000099137, Gm47324, ENSMUSG00000110301, Folr2, Folr1, Xntrpc, Rnf121, Xndc1, Gm57190, Or55b3, Or51h5, Or52s1, Or52s19, Or52f1-ps1, Trim6, Trim30c, Or52d3, Or56a5, ENSMUSG00000086414, Or10a3, Lmo1, Dennd2b, Ascl3, Nrip3,
Dkk3, Bmal1, Gm45615, Gm45454, Cyp2r1, Nucb2, Gm45153, Vps35l, Ppp1ccb, Mettl9, ENSMUSG00000108697, Slc5a11, Lcmt1, Katnip, Gtf3c1, 1700123J17Rik, Spns1, Il27, Gm44824, Gm44855, Ppp4c, Tlcd3b, Sez6l2, Asphd1, Cdipt,
Cdiptos, ENSMUSG00000108617, Kif22, Cd2bp2, Itgal, Gm45110, Srcap, 1700008J07Rik, Rnf40, Cfap119, Stx4a, Zfp668, ENSMUSG00000108479, ENSMUSG00000096557, Gm23847, ENSMUSG00000109225, Btbd16, ENSMUSG00000050189, Hmx2, Gpr26, Gm35147, ENSMUSG00000109842, Gm45671, Dhx32, Fank1,
Gm45499, Gm45514, Mir202, ENSMUSG00000085354, Mir7686, Adam8, Caly, Zfp941, Gm15542, Ifitm1, B4galnt4, Gm22019, Muc2, ENSMUSG00000109592, Gm4553, Krtap5-2, ENSMUSG00000090455, Krtap5-1, Gm26143, Tnni2, Trpm5, Gm37364, Tnfrsf23, Mrgpre, Fgf15,
Rps23rg1, Camsap3, Retn, Gm44515, Gm44799, ENSMUSG00000109432, B930025P03Rik, 9530052E02Rik, ENSMUSG00000085573, ENSMUSG00000110245, Gm7600, Spaca7b, Spaca7, ENSMUSG00000097421, Atp11a, F7, Cdc16, ENSMUSG00000068631, Arhgef10, Gm37844, BB014433, Gm45678, Mcph1, Gm25763, ENSMUSG00000110530,
ENSMUSG00000110574, Mrps31, Gm45453, Plat, Ap3m2, ENSMUSG00000054822, ENSMUSG00000106605, Mir486, Mir3107, Gm15816, Adam5, Gm39147, Gm45237, Gm31045, ENSMUSG00000110345, Gm45371, ENSMUSG00000109621, ENSMUSG00000104743, Mak16, 7420700N18Rik, Gm26978, Gm45817, Dctn6, ENSMUSG00000080434, Dusp4,
Gm45625, Lrp13, Gm45566, Gm5787, Gm16192, E030037K01Rik, 1700061N14Rik, Cldn22, ENSMUSG00000109897, Gm6463, Aga, Spata4, ENSMUSG00000089708, Hpgd, Hand2, Gm34099, Hmgb2, Gm45360, Gm45358, Gm23329, ENSMUSG00000045746, Nek1, Gm7432, 4930512H18Rik, Ddx60,
Gm45418, Mir710, Tma16, Atp6v1b2, Slc18a1, Lzts1, ENSMUSG00000111594, Yjefn3, Armc6, Sugp2, Isyna1, Gdf15, Abhd8, Mrpl34, ENSMUSG00000110473, ENSMUSG00000110685, Zfp617, Gm45694, Or1ab2, Gm45705, Gm45820, Hmox1, ENSMUSG00000074235, Gm24838, Gm45406,
Gm45714, Ednra, Gm2253, Smad1, Gm45601, Gm8077, Usp38, ENSMUSG00000109893, Ptger1, Adgre5, ENSMUSG00000080334, Gm37352, Gm26532, Mir3074-2, Gm45608, Mir7069, Junb, Best2, Tnpo2, Zfp791, ENSMUSG00000110386, Gm18602, Gm2694, Cbln1os, Heatr3,
ENSMUSG00000055968, Mir7071, ENSMUSG00000062704, Snx20, Gm45641, Gm22428, Aktip, Gm45666, ENSMUSG00000110138, Irx6, ENSMUSG00000080613, Ces1a, Gm45764, Gm15889, Gm45767, Ccl17, Ccdc102a, Gm45758, Mmp15, Csnk2a2, ENSMUSG00000081436, Gm31518, Gm45258, Cdh11, 1600027J07Rik,
Bean1, Terb1, Ces4a, Cbfb, Phaf1, ENSMUSG00000110686, Cdh3, 1110028F18Rik, Terf2, Mir7075, Gm38042, ENSMUSG00000092821, Atxn1l, Tle7, Gm22193, Aars1, Exosc6, Mir7076, Gm26994, Gm45789, Nudt7, ENSMUSG00000090217, Gm16118, Gm38416, Hsd17b2,
Gm45776, Cdh13, Klhl36, Zdhhc7, A130014A01Rik, 6430548M08Rik, Gins2, ENSMUSG00000097773, ENSMUSG00000088416, ENSMUSG00000098560, Foxc2, Gm27030, Ca5a, Mir7237, Zfpm1, Trhr2, ENSMUSG00000093124, Cbfa2t3, Gm45743, ENSMUSG00000065915, Cdk10, Tcf25, Tubb3, ENSMUSG00000095723, Urb2,
ENSMUSG00000110482, ENSMUSG00000089745, Fam89a, Map10, Map3k21, Kcnk1, Gm31718, Nrp1, Mir1903, ENSMUSG00000110562, Gm26100, Gm22545, Msantd4, Pdgfd, Ddi1, Gm47741, Mmp27, Cfap300, Gm32014, ENSMUSG00000078117, Gm16833, Arhgap42, ENSMUSG00000093092, 1700019J19Rik, Gm47564,
ENSMUSG00000074508, Fut4, Vstm5, ENSMUSG00000077614, Mir7650, Gm25791, Gm24455, Gm24299, ENSMUSG00000106649, Slc36a4, Gm19178, Zfp846, Fbxl12os, Gm48069, Shfl, Dnmt1, Icam1, Carm1, Mir1946b, ENSMUSG00000099192, Ldlr, ENSMUSG00000097155, Mir7083, Zfp653, Gm16845,
Gm49318, Elof1, Pigyl, Matcap2, Dpy19l2, Tbx20, Gm48272, Gm30313, Gm48673, Opcml, Gm15606, ENSMUSG00000111438, Adamts15, Gm31408, ENSMUSG00000088056, ENSMUSG00000110774, ENSMUSG00000103259, ENSMUSG00000093721, ENSMUSG00000077401, Ccdc15, ENSMUSG00000110535, Zfp202, Gm48127, Gm48129, ENSMUSG00000110992,
Gm16096, ENSMUSG00000064791, ENSMUSG00000095118, Gm28119, Gm8707, ENSMUSG00000086360, Gm36435, ENSMUSG00000096114, Pou2f3, Rpl26-ps6, Gm36799, ENSMUSG00000110808, ENSMUSG00000111415, Gm20444, Gm47255, ENSMUSG00000110972, Drc12, Nlrx1, Vps11, Slc37a4, Gm47204, Gm47205, Gm47239, Kmt2a, ENSMUSG00000110773,
Ube4a, Bace1, Apoc3, Apoa5, 4930448E22Rik, ENSMUSG00000111669, Nxpe1-ps, ENSMUSG00000080401, Gm4042, Fdxacb1, Cfap68, Layn, Pou2af1, Gm47828, Gm6980, Rdx, ENSMUSG00000099213, AI593442, Gm1715, Ddx10, Sh2d7, Dnaja4, Chrnb4, Fbxo22, Gm5917,
ENSMUSG00000097111, Cspg4, Cimap1c, Gm47237, ENSMUSG00000074284, Gm18996, Scamp5, Rpp25, Fam219b, ENSMUSG00000097445, Cplx3, ENSMUSG00000097604, 4930461G14Rik, Adpgk, Bbs4, Gm47676, 4933433G08Rik, Rplp1, ENSMUSG00000111232, ENSMUSG00000084540, Tipin, Megf11, Cilp, Mtfmt, Fbxl22,
ENSMUSG00000089450, ENSMUSG00000086648, Foxb1, Fam81a, Myzap, Gm37023, ENSMUSG00000104432, ENSMUSG00000099190, ENSMUSG00000104273, ENSMUSG00000102971, Pygo1, Ccpg1, Pierce2, Rsl24d1, Gm28182, Onecut1, Gm5366, ENSMUSG00000109032, Gm48789, Gm47723, Gm23609, Fbxo9, ENSMUSG00000110919, Ooep, Gm47501,
ENSMUSG00000111336, ENSMUSG00000111492, Gm35262, ENSMUSG00000111827, ENSMUSG00000099016, Htr1b, D430036J16Rik, ENSMUSG00000111774, Gm29164, Gm39388, Gm25125, Gm48842, Gm22830, Ripply2, Mrap2, Gm2324, Gm28231, Gm47620, ENSMUSG00000094179, Gm10634, Mthfsl, Bcl2a1d, Gm37560, ENSMUSG00000111666, Zic1,
Plscr1l1, 4933400C23Rik, C78334, ENSMUSG00000101615, ENSMUSG00000102097, Rbp2, Slc35g2, Gm37962, Gm5161, Gm29388, Gm47427, Gm22595, Gm28305, Dnajc13, Gm37563, Mir2136, Cpne4, Gm24631, Grm2, Mapkapk3, Cacna2d2, Hyal3, 4921523L03Rik, Lamb2, Gm23034,
Gm37714, Fbxw24, Mir6236, Elp6, Nbeal2, Prss50, Als2cl, Tmie, Gm43127, ENSMUSG00000089082, Trank1, Arpp21, 2900079G21Rik, Susd5, 4930520O04Rik, Ccr4, Gm7780, ENSMUSG00000095467, D730003K21Rik, Myd88, Gorasp1, Ttc21a, Slc25a38, 5830454E08Rik, ENSMUSG00000111533,
Gm18101, Gm47068, Gm47092, Cck, Zbtb47, ENSMUSG00000097820, Gm47108, Gm49343, Gm39465, Gm47122, Gm47121, Gm47159, Gm23323, Gm2774, Shroom4, ENSMUSG00000084150, Flicr, Ppp1r3f, Ccdc22, Gm36995, Pim2, B630019K06Rik, Gm25481, Mpc1l, Nyx,
Gpr34, Lonrf3, Zbtb33, Mcts1, ENSMUSG00000082723, Gm15036, Stk26, Gpc4, Phf6, Pabir2, AW822252, Xlr, Zfp449, Ints6l, Mmgt1, Zic3, Zfp185, Srpk3, L1cam, ENSMUSG00000080829, Tafazzin, Dxz4, ENSMUSG00000083544, Tbl1x, ENSMUSG00000088278,
Gm8855, Pola1, ENSMUSG00000083114, ENSMUSG00000080995, Eda2r, Slc7a3, Snx12, Med12, Zmym3, ENSMUSG00000082729, Nhsl2, Rtl5, Zdhhc15, Tlr13, Hmgn5, Cldn34c1, Srpx2, Armcx6, 3632454L22Rik, Bhlhb9, Tceal9, Bex3, BC065397, Tmsb15l, Tmsb15b1,
Morc4, Rbm41, Psmd10, Atg4a, Tmem164, Chrdl1, Gm15129, ENSMUSG00000081187, Pfkfb1, ENSMUSG00000082423, ENSMUSG00000084637, Ribc1, Smc1a, Shroom2, Gpr143, Rragb, Nbdy, ENSMUSG00000109128, ENSMUSG00000077743, Ppef1, Rai2, Txlng, Gm7199, Ca5b, Piga,
Gemin8, Gpm6b, Gm25651, Gm15726, Kdm5d, Sry

Transcription factor: Runx2 (runt related transcription factor 2)
